Organism: Homo sapiens
Source: ChEA3 tissue library, pancreas
Content: genes co-expressed with the factor in samples of this tissue

Co-expressed genes (300):
FLI1, FYB1, PLEK, GIMAP8, PRKCB, PIK3CG, BTK, BIN2, TIPE2, CST7, WIPF1, MORC3, LCP2, PIP4K2A, IRAG2, CD244, ANO2, AC013264.1, MEOX2, SCLT1, TFEC, APBB1IP, BANK1, GIMAP5, XXBAC-BCX360G3.2,
XXBAC-BPG554J19.2, DOCK2, ARHGDIB, CYTIP, ARHGEF6, TASL, ZEB2, PRKCQ, P2RY10, GAB3, SNX20, GIMAP6, AIF1, SIGLEC9, GVINP1, GAPT, GZMA, DOCK8, SLA, IPCEF1, CALHM6, STX11, CYBB, LYN, STAP1,
PYHIN1, LY86, KLRB1, RCSD1, RAB8A, CEACAM21, NFE2, AL078584.1, DOK2, GIMAP7, SEPTIN6, FCER1G, TNFSF8, ARHGAP25, BTLA, BCL2A1, PIK3R5, NCF4, CELF2, STK4, TAGAP, MPEG1, JAML, NKG7, CD48,
TRAT1, SP140, WAS, SAMSN1, TYROBP, TRAF3IP3, ABI3, FLACC1, IL16, GIMAP2, GNGT2, EVI2B, FASLG, IKZF1, GIMAP4, LRRK2, TBX21, FAM13B, STK17B, BCL2, MYCT1, FGR, SASH3, NCF1, TRGC2,
NIN, SLFN14, CYRIA, NCF1B, GMFG, CX3CR1, MYL4, PPP1R16B, GIMAP1, FCGR3A, IRAK3, TMEM71, HCLS1, NCKAP1L, CD2, ADGRE1, FGL2, MBNL1, ERG, MNDA, LYL1, C19orf38, RASSF2, CXCR1, IRF8,
H4C13, AC009950.1, GZMH, HCK, C1orf162, TRIM58, CD53, TRGV7, DAPP1, TXK, SH2D1A, JAK2, CASP1, TBC1D31, PCMTD1, CTSW, KLF1, PRF1, PSTPIP2, PHOSPHO1, TRAC, GPSM3, ARHGAP9, PILRA, EVI2A,
MAX, NRGN, CCL5, RAP1B, AC005086.3, MIER1, ATP8B4, GPR65, APLF, RP11-632K20.7, FRMD3, GPR174, BTNL10P, GGTA1P, CD52, PTPN22, GZMB, H3C10, GFI1B, C11orf21, FGFBP2, ICAM3, PTPRC, ARHGAP15, ZNF831,
CLEC12A, P2RY13, BCL11B, CMTM2, CD247, H2AC8, MYO1G, H3C11, GRAP2, CAVIN2, RIPOR2, RGS18, ZNF366, CCL14, FAM78A, FCGR3B, MBNL3, CD86, UBASH3A, PTPRCAP, RP11-206L10.8, SH3BGRL, RAB37, RGS10, NHSL2,
FPR1, AC079325.6, LILRA1, FCRL6, CASP5, CTB-133G6.1, LCP1, FAM30C, OR2W3, PF4, MAP3K7CL, PPBP, UBE2Q2, F13A1, SKAP1, FAM107A, EPB41, H2BC7, TMSB4XP1, THEMIS, TUBB1, KIF2A, FCN1, MYO1F, AOAH,
LSP1, ZNF75A, MTURN, TXLNB, GNLY, SH2D1B, SPI1, H4C6, DAB2, PSTPIP1, PREX2, L3MBTL3, AQP9, NCF2, CD5L, GYPC, IL2RB, STK10, SLAMF6, SPIC, SIGLEC17P, CD40LG, BCL2L2-PABPN1, C1orf115, CD300A,
S100A12, SEMA4D, SPTA1, NCR1, RP11-75L1.2, RASA3, NCR3, MEFV, SMAP2, KLHDC1, P2RY12, H2BC9, APOL3, MOB3A, QTMAN, CXCR2P1, LST1, S100A9, DTHD1, XK, CPNE5, SIGLEC7, GIPC3, TRBC1, RAB8B,
RNASE2, CXCR2, MED12L, BCL6B, SLC9A9, SH2D3C, FNBP1, TRGV8, ZCCHC7, CLEC1B, ANKRD55, AKAP19, KLRC4-KLRK1, WDR44, ERBIN, CDYL, EHD3, STON1-GTF2A1L, ARHGAP6, MATK, SPX, CD3E, MORC1, TLK1, CARD8

Transcription factor: MEF2C (myocyte enhancer factor 2C)
